microRNA set: positive regulation of post-transcriptional gene silencing by RNA (GO:1900370)
Species: Homo sapiens
Database: miEAA, GO Annotations indirect mature

microRNAs (26):
hsa-miR-4660 hsa-miR-5698 hsa-miR-1301-3p hsa-miR-509-5p hsa-miR-425-3p hsa-miR-3652 hsa-miR-3135b hsa-miR-92b-3p hsa-miR-122-5p hsa-miR-4418 hsa-miR-5047 hsa-miR-6736-3p hsa-miR-4430 hsa-miR-744-3p hsa-miR-1304-3p hsa-miR-4423-5p hsa-miR-1184 hsa-miR-6787-3p hsa-miR-216a-5p hsa-miR-509-3-5p hsa-let-7b-5p hsa-miR-6499-3p hsa-miR-6890-3p hsa-miR-504-3p hsa-miR-6501-5p
hsa-miR-143-5p
